resistance to chemicals: increased (nickel sulfate)
Saccharomyces cerevisiae S288C, Saccharomyces Genome Database phenotype annotations

Parent terms: is a resistance to chemicals: increased

Genes whose perturbation gives this phenotype (117):
- ALD4 (aldehyde dehydrogenase (NADP(+)) ALD4): null, systematic mutation set PMID:19917080
- APL5 (Apl5p): null, systematic mutation set PMID:19917080
- ARV1 (sterol homeostasis protein ARV1): null, systematic mutation set PMID:19917080
- AZF1 (Azf1p): null, systematic mutation set PMID:19917080
- BRO1 (Bro1p): null, systematic mutation set PMID:19917080
- BSD2 (Bsd2p): null, systematic mutation set PMID:19917080
- BUL1 (ubiquitin-ubiquitin ligase BUL1): null, systematic mutation set PMID:19917080
- CAF40 (CCR4-NOT core subunit CAF40): null, systematic mutation set PMID:19917080
- CHL4 (Chl4p): null, systematic mutation set PMID:19917080
- CTF19 (Ctf19p): null, systematic mutation set PMID:19917080
- CVM1 (Cvm1p): null, systematic mutation set PMID:19917080
- DAL81 (Dal81p): null, systematic mutation set PMID:19917080
- DCV1 (Dcv1p): null, systematic mutation set PMID:19917080
- DFG16 (Dfg16p): null, systematic mutation set PMID:19917080
- DIA4 (putative serine--tRNA ligase DIA4): null, systematic mutation set PMID:19917080
- DOA4 (ubiquitin-specific protease DOA4): null, systematic mutation set PMID:19917080
- ECM14 (putative metallocarboxypeptidase): null, systematic mutation set PMID:19917080
- ECT1 (ethanolamine-phosphate cytidylyltransferase): null, systematic mutation set PMID:19917080
- ETT1 (Ett1p): null, systematic mutation set PMID:19917080
- FIG4 (phosphatidylinositol-3,5-bisphosphate 5-phosphatase): null, systematic mutation set PMID:19917080
- GFD2 (Gfd2p): null, systematic mutation set PMID:19917080
- GOS1 (Gos1p): null, systematic mutation set PMID:19917080
- GTA1 (Gta1p): null, systematic mutation set PMID:19917080
- HHY1 (Hhy1p): null, systematic mutation set PMID:19917080
- HOM6 (homoserine dehydrogenase): null, systematic mutation set PMID:19917080
- HOS2 (histone deacetylase HOS2): null, systematic mutation set PMID:19917080
- HTA1 (histone H2A): null, systematic mutation set PMID:19917080
- HTZ1 (histone H2AZ): null, systematic mutation set PMID:19917080
- IML3 (Iml3p): null, systematic mutation set PMID:19917080
- KCS1 (inositol polyphosphate kinase KCS1): null, systematic mutation set PMID:19917080
- MAM3 (Mam3p): null, systematic mutation set PMID:19917080
- MCM21 (Mcm21p): null, systematic mutation set PMID:19917080
- MME1 (Mme1p): null, systematic mutation set PMID:19917080
- MRPL35 (mitochondrial 54S ribosomal protein mL38 MRPL35): null, systematic mutation set PMID:19917080
- MSH1 (mismatch repair ATPase MSH1): null, systematic mutation set PMID:19917080
- MVB12 (ubiquitin-binding ESCRT-I subunit protein MVB12): null, systematic mutation set PMID:19917080
- NGG1 (histone acetyltransferase NGG1): null, systematic mutation set PMID:19917080
- NNF2 (Nnf2p): null, systematic mutation set PMID:19917080
- OCA1 (putative tyrosine protein phosphatase OCA1): null, systematic mutation set PMID:19917080
- OCA2 (Oca2p): null, systematic mutation set PMID:19917080
- OCA4 (Oca4p): null, systematic mutation set PMID:19917080
- PDR10 (ATP-binding cassette multidrug transporter PDR10): null, systematic mutation set PMID:19917080
- PEP7 (phosphatidylinositol-3-phosphate binding protein): null, systematic mutation set PMID:19917080
- PEP8 (retromer subunit PEP8): null, systematic mutation set PMID:19917080
- PGD1 (Pgd1p): null, systematic mutation set PMID:19917080
- PIR1 (beta-1,3-glucan linked protein): null, systematic mutation set PMID:19917080
- PMR1 (Ca(2+)/Mn(2+)-transporting P-type ATPase PMR1): null, systematic mutation set PMID:19917080
- REG1 (protein phosphatase regulator REG1): null, systematic mutation set PMID:19917080
- RIM101 (alkaline-responsive transcriptional regulator RIM101): null, systematic mutation set PMID:19917080
- RIM21 (Rim21p): null, systematic mutation set PMID:19917080
- RIM8 (Rim8p): null, systematic mutation set PMID:19917080
- RMD8 (Rmd8p): null, systematic mutation set PMID:19917080
- RPL20B (60S ribosomal protein eL20 RPL20B): null, systematic mutation set PMID:19917080
- RPL21A (60S ribosomal protein eL21 RPL21A): null, systematic mutation set PMID:19917080
- RPP1A (ribosomal protein P1 RPP1A): null, systematic mutation set PMID:19917080
- RPS9B (40S ribosomal protein uS4 RPS9B): null, systematic mutation set PMID:19917080
- RRI2 (Rri2p): null, systematic mutation set PMID:19917080
- RSC2 (Rsc2p): null, systematic mutation set PMID:19917080
- RTG1 (Rtg1p): null, systematic mutation set PMID:19917080
- RTG2 (Rtg2p): null, systematic mutation set PMID:19917080
- SAP190 (Sap190p): null, systematic mutation set PMID:19917080
- SDD1 (Sdd1p): null, systematic mutation set PMID:19917080
- SEC66 (Sec63 complex subunit SEC66): null, systematic mutation set PMID:19917080
- SFL1 (Sfl1p): null, systematic mutation set PMID:19917080
- SIW14 (putative tyrosine protein phosphatase SIW14): null, systematic mutation set PMID:19917080
- SLS1 (Sls1p): null, systematic mutation set PMID:19917080
- SNF7 (ESCRT-III subunit protein SNF7): null, systematic mutation set PMID:19917080
- SNF8 (ESCRT-II subunit protein SNF8): null, systematic mutation set PMID:19917080
- SNX3 (Snx3p): null, systematic mutation set PMID:19917080
- SSN2 (Ssn2p): null, systematic mutation set PMID:19917080
- STP1 (Stp1p): null, systematic mutation set PMID:19917080
- STP22 (ubiquitin-binding ESCRT-I subunit protein STP22): null, systematic mutation set PMID:19917080
- TDH1 (glyceraldehyde-3-phosphate dehydrogenase (phosphorylating) TDH1): null, systematic mutation set PMID:19917080
- TLG2 (t-SNARE syntaxin TLG2): null, systematic mutation set PMID:19917080
- TPS1 (alpha,alpha-trehalose-phosphate synthase (UDP-forming) TPS1): null, systematic mutation set PMID:19917080
- TRE1 (Tre1p): null, systematic mutation set PMID:19917080
- TUF1 (translation elongation factor Tu): null, systematic mutation set PMID:19917080
- UBI4 (ubiquitin): null, systematic mutation set PMID:19917080
- UBP1 (ubiquitin-specific protease UBP1): null, systematic mutation set PMID:19917080
- URE2 (glutathione peroxidase): null, systematic mutation set PMID:19917080
- VAM10 (Vam10p): null, systematic mutation set PMID:19917080
- VIP1 (inositol polyphosphate kinase VIP1): null, systematic mutation set PMID:19917080
- VMA4 (H(+)-transporting V1 sector ATPase subunit E): null, systematic mutation set PMID:19917080
- VMS1 (Vms1p): null, systematic mutation set PMID:19917080
- VPS17 (retromer subunit VPS17): null, systematic mutation set PMID:19917080
- VPS20 (ESCRT-III subunit protein VPS20): null, systematic mutation set PMID:19917080
- VPS25 (ESCRT-II subunit protein VPS25): null, systematic mutation set PMID:19917080
- VPS27 (ESCRT-0 subunit protein VPS27): null, systematic mutation set PMID:19917080
- VPS28 (ESCRT-I subunit protein VPS28): null, systematic mutation set PMID:19917080
- VPS29 (retromer subunit VPS29): null, systematic mutation set PMID:19917080
- VPS3 (CORVET complex subunit VPS3): null, systematic mutation set PMID:19917080
- VPS30 (beclin 1): null, systematic mutation set PMID:19917080
- VPS35 (retromer subunit VPS35): null, systematic mutation set PMID:19917080
- VPS36 (ESCRT-II subunit protein VPS36): null, systematic mutation set PMID:19917080
- VPS38 (Vps38p): null, systematic mutation set PMID:19917080
- VPS64 (Vps64p): null, systematic mutation set PMID:19917080
- VPS75 (Vps75p): null, systematic mutation set PMID:19917080
- VPS8 (CORVET complex membrane-binding subunit VPS8): null, systematic mutation set PMID:19917080
- VTA1 (Vta1p): null, systematic mutation set PMID:19917080
- VTC1 (Vtc1p): null, systematic mutation set PMID:19917080
- VTC5 (Vtc5p): null, systematic mutation set PMID:19917080
- VTS1 (Vts1p): null, systematic mutation set PMID:19917080
- YBL083C: null, systematic mutation set PMID:19917080
- YCL001W-A (uncharacterized protein): null, systematic mutation set PMID:19917080
- YDR455C: null, systematic mutation set PMID:19917080
- YGL072C: null, systematic mutation set PMID:19917080
- YGR122W (uncharacterized protein): null, systematic mutation set PMID:19917080
- YKL053W: null, systematic mutation set PMID:19917080
- YML094C-A: null, systematic mutation set PMID:19917080
- YML122C (uncharacterized protein): null, systematic mutation set PMID:19917080
- YNL235C: null, systematic mutation set PMID:19917080
- YNL324W: null, systematic mutation set PMID:19917080
- YNR005C: null, systematic mutation set PMID:19917080
- YOR199W: null, systematic mutation set PMID:19917080
- YOR200W: null, systematic mutation set PMID:19917080
- YPR050C: null, systematic mutation set PMID:19917080
- YPR146C: null, systematic mutation set PMID:19917080
